Organism: Homo sapiens
Source: Harmonizome dataset HMDB Metabolites of Enzymes
Set type: metabolite
Association: protein-metabolite associations by manual literature curation
Measurement: association by literature curation

Genes (34):
- APOA1 (apolipoprotein A1)
- APOA4 (apolipoprotein A4)
- APOA5 (apolipoprotein A5)
- APOB (apolipoprotein B)
- APOC3 (apolipoprotein C3)
- APOE (apolipoprotein E)
- CD36 (CD36 molecule (CD36 blood group))
- CEL (carboxyl ester lipase)
- CES1 (carboxylesterase 1)
- CETP (cholesteryl ester transfer protein)
- CPT1A (carnitine palmitoyltransferase 1A)
- CPT1B (carnitine palmitoyltransferase 1B)
- CPT2 (carnitine palmitoyltransferase 2)
- DGAT1 (diacylglycerol O-acyltransferase 1)
- DGAT2 (diacylglycerol O-acyltransferase 2)
- LIPA (lipase A, lysosomal acid type)
- LIPC (lipase C, hepatic type)
- LIPE (lipase E, hormone sensitive type)
- LIPF (lipase F, gastric type)
- LIPG (lipase G, endothelial type)
- LPL (lipoprotein lipase)
- MGLL (monoglyceride lipase)
- MOGAT1 (monoacylglycerol O-acyltransferase 1)
- MOGAT2 (monoacylglycerol O-acyltransferase 2)
- MOGAT3 (monoacylglycerol O-acyltransferase 3)
- MTTP (microsomal triglyceride transfer protein)
- P4HB (prolyl 4-hydroxylase subunit beta)
- PLB1 (phospholipase B1)
- PNLIP (pancreatic lipase)
- PNLIPRP1 (pancreatic lipase related protein 1)
- PNLIPRP2 (pancreatic lipase related protein 2 (gene/pseudogene))
- PNPLA3 (patatin like domain 3, 1-acylglycerol-3-phosphate O-acyltransferase)
- PNPLA4 (patatin like domain 4, phospholipase and triacylglycerol lipase)
- SLC27A1 (solute carrier family 27 member 1)

Set: TG(18:1(9Z)/20:5(5Z,8Z,11Z,14Z,17Z)/18:3(9Z,12Z,15Z))
Link: http://www.hmdb.ca/metabolites/HMDB50234
